Organism: Homo sapiens
Source: Enrichr library Rummagene signatures
Set type: gene sets mined from supplementary tables of open-access papers
Resource: https://rummagene.com/

Labelled up (703):
ZC3HC1, CC2D1A, DIAPH3, SGTA, LIMK2, ADAM9, SLC4A2, SPDL1, RPS3A, SCAF11, LEMD2, PBRM1, SON, SEC61B, CHAF1A, IGF2R, SIPA1L3, DCP1A, TOP3A, TACC2, SLX4, ZYX, ADSL, EP400, CIZ1,
MKRN2, XPC, PI4K2A, LBR, DNAJC17, SPATA31E1, BAIAP2, FRMD6, LUC7L2, E2F6, DHX57, STK10, ZC3H8, PLEC, CDC6, CCDC86, GTF3C2, RANGAP1, POLR1D, TVP23B, SRC, STIM2, KDM3A, ABI2, PDS5A,
NSD2, ATM, MVB12A, PWP1, BLTP3A, ZC3H18, TP53, PDS5B, ASXL2, VIL1, REEP3, PRPF38B, JPH1, G3BP1, RBM25, DPYSL2, TPD52L2, DBF4, USP6, MKI67, CIT, PRRC2A, PRRC2C, CHTF18, CCDC12,
PXN, NFIB, ALYREF, SMC5, BUD13, LRCH3, TJP2, HSPD1, CSRP1, DOCK7, TRA2B, GIGYF2, POLR1G, TPRN, RPS6, NCKAP5, DST, TMX2, VCP, BLOC1S3, RNPS1, NEDD4L, SNX17, RAB11FIP5, SNW1,
NOSIP, MPHOSPH8, RRBP1, TK1, TOP2B, ZNF687, RUNX1, HABP4, PPP1R35, DNMT1, PPIP5K2, OSTF1, H3C14, ATAD1, RIMS2, COTL1, PA2G4, NFATC2, MBD2, PAK2, KIF18B, MBD1, TEX2, PRPF40A, MIS18BP1,
EIF4E, FXR2, AFF4, NIFK, SEPTIN9, MIEF1, BABAM1, ZNF185, HIVEP1, MAP1B, MCRS1, SMN1, ESAM, MAP7D1, FEN1, NKTR, NANS, HCFC1, SPRY4, ZEB1, BRIP1, HNRNPCL2, VIPAS39, MRE11, NUP153,
ZNF638, TLE3, MYOF, POP5, NCAPH2, SYNM, ARID1A, NSD3, DOCK5, DFFA, KIDINS220, NUCLEOLIN, RBM14, ATP2B1, EML1, EPS8L2, MAP2K2, NCBP1, RRP7A, CLASRP, SPAG9, LEMD3, TBC1D2, CIRSR, BOD1L1,
SYMPK, DUT, PGM3, ZC3H13, AKT1S1, NCOR1, MRPS16, MDC1, U2AF2, STK11IP, SIMC1, TNNT2, NSD1, RBM14-RBM4, BRAF, PCYT1A, TASOR, RBBP6, IQSEC1, ATAD2, IBTK, CTDSPL2, TRAF2, FLNA, JMJD1C,
SSB, VPS51, MYO1E, FOXK2, USP36, DNAJC1, C2CD3, WDR20, SLC4A7, TPR, KPNA6, PTOV1, YBX1, NONO, CDK7, BRD1, ZNF280D, ATAD5, ELAC2, DDX3X, FKBP4, KIF2A, ZDHHC5, WHAMM, CUL4B,
MSH6, GATAD2A, H1-2, PHF2, RAD54B, XRCC1, EIF1AD, PAK4, LEO1, XRN2, SYDE1, SMARCC1, H3C13, NCAPD3, CACTIN, STAT3, TPD52, FRYL, WDR43, RAI1, PABIR1, HRH1, RSF1, RACGAP1, BCLAF1,
SRSF8, IRS2, RTN3, MYO9B, ORC2, REPS1, ZMYND11, GORASP2, PHRF1, PPIG, EPB41L3, ARFGAP1, PKMYT1, KIF23, CDK5RAP2, NCOR2, DYNC1LI2, NUMA1, LIG3, TRIP12, HNRNPC, TDRD3, WAC, TRIP10, SETD1A,
RETREG3, REEP4, UFL1, EIF4G3, CHAF1B, PRCC, EHMT2, CCDC137, EMD, DDX46, LARP4B, CSNK2B, PABIR2, RAVER1, SMTN, DDX21, RAPH1, MCM4, SUPT16H, LIMA1, SH2D5, H1-10, KAT7, CDC27, HNRNPCL1,
TBC1D9B, MAP4, THOC2, GTF2F1, FOSL1, NCAPD2, ELL, ZCRB1, IRF2BPL, HNRNPA2B1, KATNB1, PYHIN1, TOR4A, TBC1D23, PROSER2, NASP, RSL1D1, MARK2, ANKRD54, DDX20, RAB12, STRN4, PPHLN1, VIM, RPGR,
BMI1, CRTC2, MTA2, SUPT5H, CEP170, MICAL1, YAP1, CDK12, RAD18, TUBB6, NAP1L4, BZW1, KHSRP, ZC3HAV1, YTHDC1, PLEKHA1, TCOF1, PDAP1, STK24, NOP2, MACIR, LARP1, SNIP1, AKAP17A, ATG9A,
HECTD1, CDK11B, WIPF2, SRSF10, RBM15, GIT2, RSRC2, TBC1D4, ZCCHC8, FCHO2, NUP133, NCAPG, INCENP, RBMX, NOP56, TAB2, RBM17, PPP1R13L, KMT2A, SRRT, NIBAN2, CNOT12, RRP7BP, TOP2A, BCAR1,
MAP3K20, TOPORS, DNTTIP2, CLINT1, CIBAR1, CD2BP2, CENPC, PLEKHG3, PNN, PHLDB1, RPS29, CDC20, SRRM1, TAOK1, CASP7, F2R, SSRP1, MYH10, ERCC6L, ZNF592, ZFHX3, DNM1, PHIP, MMACHC, NKAPD1,
CLSPN, MTCL1, DYNC1LI1, RIF1, PRKD3, TRA2A, OFD1, TPX2, JUN, HNRNPU, CHMP2B, LMNB2, ARID4B, ETV6, YEATS2, MYBBP1A, TMEM185B, STMN1, RANBP3, PRKAA1, RRP1B, USP10, MAX, GTSE1, CHD3,
KLC2, PLEKHA5, NHERF2, TBC1D10A, CLN3, RALY, MORC2, C2CD5, ERRFI1, TMPO, MAP1S, CTTNBP2NL, ARHGAP23, HNRNPAB, TVP23C, GEMIN2, PALM2AKAP2, PCF11, PKD2, BRD8, FOXK1, TBC1D10B, NSRP1, SRSF7, GPATCH8,
RPS6KA3, TOP1, TNS3, CLASP2, HNRNPA1L2, ATXN2L, ANKRD11, RBMS1, CAMKK1, ARHGEF10, ACIN1, KIF24, MAPKAP1, PDLIM2, SCML2, AHCTF1, EIF4G1, ESYT2, DHX34, DTD1, TP53BP1, NUFIP2, PIMREG, HAUS7, HNRNPA0,
FZR1, CAVIN2, NFATC2IP, CHAMP1, KIF13B, ADAR, TUSC1, IRS1, ZFC3H1, SRP72, PKN2, BMP2K, FKBP3, BARD1, DDX47, EML4, THYN1, BAZ1A, LMNA, THRAP3, CTNND1, H3C15, NOLC1, MTCL2, TOR1AIP1,
DPF2, LPGAT1, SZRD1, MGA, KPNA2, SAP130, ATF7IP, SIN3A, BOP1, UBAP2L, EXOC1, TJAP1, CANX, DGCR8, EIF4EBP1, PPA2, SLC7A6OS, RBM22, SMCHD1, HNRNPH1, EEF1D, ENSA, YPEL5, FYTTD1, CDC23,
FAM53C, DLG1, RFC1, EIF3J, MFAP1, DDX54, VIRMA, PURB, GAS2L1, KLF16, DNAJB6, GPS1, SNUPN, LMO7, ANK2, CHERP, SAFB, SNTB2, FAM110A, STUB1, BCLAF3, MPRIP, ABCC4, PTS, TWF1,
YBX3, LAMTOR1, FN1, PRPF38A, TLK1, SPEN, TOMM70, HNRNPA1L3, ICE1, SMN2, ZFP36L1, NUP214, SIRAL2, R3HDM2, NEDD4, H1-4, TMEM44, TXNDC9, SRRM2, DDX41, ZMYM4, KNOP1, HNRNPCL4, UHRF1, TMCC1,
KLC1, ALKBH5, REV1, SLTM, PPP1R18, IWS1, CAMSAP2, HNRNPK, SCARF1, DDA1, BAZ2A, MEPCE, S100A11, EIF2B4, FTH1, RRP12, RAF1, IRF2BP1, TOM1L1, NUCKS1, NPM1, AJUBA, TACC3, TMF1, CARMIL1,
CCDC6, DDX10, MADD, CCDC25, PPRC1, DEK, ERC1, PLK4, DBN1, PTPN14, WDR74, TVP23C-CDRT4, RIPOR1, MAPK1, EDC4, RAPGEF6, BRD2, PCBP1, CAVIN3, TRIM28, PNISR, PCM1, GCFC2, REXO4, AFDN,
TNFAIP3, RPL31, SLBP, RPP25, OSTM1, PHACTR4, RTN4, SAFB2, WDR62, GPN1, ADD1, EIF4B, TTYH3, MARK3, MARCKS, CDCA5, TSSC4, PRP4K, SMC1A, SLC23A2, USP24, OBI1, ASPH, MIDEAS, BAG3,
ZFAND3, CAP2, RHBDF2, KCTD1, LMNB1, PML, SCRIB, HNRNPA1, NOC2L, CDK11A, AHNAK, NCAPH, AAK1, DBNL, USP32, ADRB2, ACLY, DTL, DEF6, DDX5, WWC2, ZC3H4, GPATCH2, AKAP17BP, PKP4,
NOL8, RPAP1, EIF3F, PDCD4, PTDSS1, NMD3, TOMM34, DNM1L, ABI1, DPM1, EPS15L1, SEC31A, SRF, EFHD2, AGGF1, OSBPL10, ITPR3, LSM14A, COMMD3-BMI1, MNDA, PSMD3, SRSF1, MAPK14, NUP98, DSN1,
SCAF1, CCDC88A, LRBA

Gene list: PMC7817781-Table 3.XLSX-UP-GENE
Study: PMC7817781
